Gene set: r5 (gustatory) part of solitary complex
Species: Mus musculus (genes given as human orthologs)
Database: Harmonizome dataset Allen Brain Atlas Adult Mouse Brain Tissue Gene Expression Profiles
Set type: tissue
Association: gene-tissue associations by differential expression of gene across tissues
Measurement: gene expression by in situ hybridization

High expression (891):
TMEM253, AP3B2, EIF3J, C11orf24, APBA3, GALNTL5, ABHD8, SERINC1, COG5, RAP1GAP, SERAC1, CSGALNACT2, SYCP2, ADH5, LRRC47, GHRH, CLPTM1, CYP2S1, WASHC5, VLDLR, CYS1, PKD2L1, MSH3, CLUH, HSPA4L,
CCT3, NKIRAS1, ATP5MG, SLC35B1, DMAC2, ABCF1, PDZD7, PGAM1, ZNRF4, MDH1, AARD, GAS2L1, STARD9, FOXA3, MAP3K4, PSMC1, GPX2, ZNF276, PGK1, ALDOA, RAVER1, CNNM2, RAB22A, ARMCX5, EHF,
IDH3B, NSD2, SLC25A10, ZNF180, ALDH5A1, APOO, SH2D3C, PC, TAFAZZIN, FNDC5, FARSA, ATG9B, IFT43, HAGHL, MAST4, SF3B2, AQP11, SCAP, RHOT1, MGAT4B, GRSF1, WDFY3, MFSD11, CHCHD10, NT5C3B,
LIMD1, ZSCAN30, PPTC7, VSIG10, SUDS3, MDGA1, LEMD3, CFLAR, CHRNA1, DSTYK, FAN1, INO80D, AVPR2, YPEL4, SAE1, C4orf51, DMBX1, SSBP3, TRIP11, ATAD3A, ISCA2, ADPRH, IBTK, RIC3, COQ9,
TSPAN32, TYMP, TRAT1, NELFB, COL11A2, BABAM1, PRPF18, DPYSL2, UBE2J1, SDHB, FAM135A, ENPP4, CAPZA3, USP20, REL, MKKS, TOP3B, SDAD1, TRAPPC8, SMIM23, MAP6, ZNF622, RNF217, ELAPOR2, ATP8B1,
MARK1, NOX3, CYP4F2, BEND3, HADHB, LAMB1, MRS2, FBXO33, CS, EVX1, KRT18, PTPRC, EXOC4, DCAF11, NDUFB5, LIG3, FAM81B, RALGPS1, CST3, RFXANK, BCDIN3D, NDUFA3, PPY, THOC5, VCPIP1,
PSME3IP1, IL7R, RAB11A, TMTC3, NDUFA5, KIF13B, ZNF112, PARG, MAP3K9, VWA8, ONECUT2, UGCG, MIX23, GOT1, RP1, MCM9, ZNF398, AKT1, PCOLCE2, MIER1, DFFB, BOLA1, ADSS2, EIF4EBP3, TRIM66,
HAS3, ZFP2, SAMD15, IDUA, RBL2, STIP1, ANKRD34B, JAK3, LRPPRC, RNF141, APOBR, AGO1, PBRM1, PANX2, FAU, DDX59, FRY, OCA2, CKAP2L, CEP164, MSH5, CCT5, SACM1L, ZNF585A, PHB1,
DSC2, ABHD2, DDX1, FLYWCH1, TMEM260, ANKS3, NPBWR1, AGAP3, MUL1, EPB41L3, CRAMP1, LY6G5B, PRXL2B, WDR20, MIMS1, ZFX, UCP3, LAMA1, ZBTB49, SPTSSA, GARS1, MAP1LC3A, GPR160, ADSS1, SPMAP2,
CLTC, CAB39, SIGLEC8, SENP5, RLIM, PNMA5, DRG2, LINGO4, SRP68, DNAJC27, NDST2, FBXW2, SNTG1, MPHOSPH10, ENO1, CCDC38, SOX18, IVD, CLCN7, UGT1A6, PRORP, KLHL26, BYSL, CHURC1, USP49,
INSR, ITGA2, GDAP1L1, LAMTOR2, IGF1, MRPL13, RNASE2, NEK9, GGA3, SLC25A3, TBC1D15, MRPL35, OPA1, AICDA, TUBGCP6, PRKDC, UHMK1, FIG4, FAM227A, SDCBP, NDUFS3, DOK7, PLAAT5, TMEM72, EIF2B3,
RAD23A, USP40, PSTK, DGKQ, POLD4, RPL4, LIN9, CRIP3, SCAPER, AURKAIP1, MRPL20, LRRC8C, PLBD2, ZNF704, UGGT1, NXN, TMEM243, SRP19, NUDCD1, MFN2, OR8D4, ABAT, OSBPL7, MAP1S, TTC38,
NOX1, KLC4, ENPP5, LYRM4, TMC4, ELAVL1, TAF1B, ACAD8, IPO8, MAGEE1, SNUPN, PNPO, NDUFA7, MVB12A, LNX1, CORO6, MAST2, N4BP3, ITSN2, UCHL5, RPS17, CEBPG, CFAP97, CCDC61, TFAM,
XRRA1, WDR73, RND2, BIN3, GTPBP3, GABPA, CSRP2, KCP, UBE2D2, TMEM61, PDE7A, FASTK, PPIB, RIDA, LMNA, ZNF235, NDUFB6, MBTD1, RNF14, GKAP1, CLDN23, NSDHL, SUPT3H, MARCHF11, PHF20,
TBC1D9, TLN1, ALDH1A3, TIMM44, NOL7, KLHL32, IGSF23, CRYBG2, SERPINF1, MCM8, MED19, CYTL1, IFT81, PGCKA1, PAX4, RNF166, TRIM32, MFSD12, TMEM192, POLG, LIN52, MAP2K7, MINDY1, PPP1R13B, BICD2,
UQCR11, POU2AF3, TADA2B, AGO3, NDUFB10, TAAR5, TYW3, AZGP1, ARHGEF10L, RTL4, PDCD6, PRODH2, STAM, XKR5, TLCD3B, MOCS2, TUBD1, TTC39A, TLE6, CHRAC1, PNPT1, TM9SF4, TSPYL4, ANKRD34A, DNAAF9,
GFRAL, TOR1AIP1, CA5A, KLHDC9, SCN1A, LAMTOR1, OGDH, BIVM, ABCC8, TC2N, MICB, ZNF106, FBXO3, RNF222, BLVRA, FSCN3, SIRAL2, PLEKHM2, NDUFAF7, ELOVL7, DNM1L, BBOF1, NAP1L3, NFE2L1, PSMD1,
CDC26, YJU2B, SPARCL1, TBATA, ACBD5, PHYKPL, RPL28, PMEPA1, FAM229B, PLAC8, TSHB, AQP1, SYT4, NDC1, DIP2C, SNX32, SH3TC1, NUDT22, CATSPER2, RAB29, RPE65, CABP7, SLC39A13, KIFC3, ELAVL3,
ZNF827, COXFA4, BLOC1S1, CCDC138, PLEKHN1, AGPAT3, PNPLA5, NACC1, APOL2, ESRRB, BRCC3, PBLD, BNIP3L, ZKSCAN5, TIMM22, CTSV, KLHDC8A, CCNO, IGF2R, UTP3, CISD1, MISO1, CCDC97, IPO4, SRSF9,
SNRPD3, ZUP1, DNAJA2, TRIM37, TRPM7, RABEP1, OLIG3, DCAF8, METTL15, GFRA3, CYP7A1, MRTO4, PPA1, MAPK10, BCL2L14, PCYT1A, HACD1, CLEC4F, MRPL9, FMO4, TRAP1, CPAP, FGD4, PTAFR, ACAD9,
KLHL12, C1QB, GABPB1, EIF3H, HSPD1, KDM4D, GAB1, P2RX5, PCDHGA3, SEC23A, WRAP53, GADD45GIP1, ASB14, DTNBP1, ALDH2, MCOLN1, KLHL38, FBXO9, PRPF40B, BDP1, ANXA10, ABHD10, TJP3, PRKAA1, SMARCC2,
RHAG, RASSF6, MOV10L1, ERAL1, PDHX, IZUMO1R, HFE, RECQL4, PLEKHA8, CGNL1, TMEM184C, VCAM1, ZNF251, SLC35B3, EXOC6B, RANBP3, ZFP30, RABAC1, EPGN, SPATA20, CDC50B, NPC2, TSTD1, SLC25A11, DDX31,
COG7, FAM53C, SOX13, PCDHB1, KCNJ11, NHS, TP53INP2, PRMT9, PIGX, LDHD, ZBTB4, OGDHL, NDUFV2, CDC25B, KRT222, GAL3ST2, MCF2, EPS15L1, HK1, SYF2, PRDM10, EGFL8, RIT2, TSPAN12, PIK3CA,
LTA4H, DISP1, IQCH, LIPT2, KIF17, GAN, COA4, RNF6, ATP5PD, SHE, HMX1, QNG1, NDUFB8, DECR2, IRGQ, DUS2, MRGPRG, ZNF142, IPMK, CLEC4D, KRT75, MIP, EHD4, LCN9, SLC35D2,
CPEB2, NOM1, DDX47, DHX35, SSNA1, KPLCE, CGAS, DHX29, INKA1, FAM170A, CLDN1, PIP5KL1, MREG, MAB21L2, CUL3, SNAP29, TXLNG, TRAPPC11, HDDC3, ABTB1, PCDHB16, MOCOS, FAM185A, SNORC, PYGO1,
RASSF4, EVA1B, PRDM5, ZNF341, LDAH, PPCS, MARS1, GEM, TMEM225, FASTKD2, SLC9A7, UQCR10, INHBA, PLCL1, HERPUD1, ESD, BMS1, SMG1, TMEM237, ATL3, SLC12A6, HDGFL2, KIF9, ARFGEF2, TGFB2,
DDX52, POLH, FMC1, KDM2A, ENDOG, PDPN, WNT8A, TYSND1, PDGFRB, P3H2, STX18, ADGRG4, GNS, SNN, PEMT, ELF4, PPP2R3C, PRSS36, THUMPD2, ZFP69, TPPP2, ACE, DDRGK1, ZNF786, ERMARD,
ZFYVE16, CRISP1, MIER3, SPOCK2, TMEM89, SLC18A1, DDX25, OTC, CLK2, HELQ, ZNF648, NKAIN1, POM121L2, KPNA6, VPS35L, TNN, EMC10, BLOC1S5, PNMA3, GREB1L, SLC16A6, CYCS, TTBK1, METTL9, CDR2L,
DENND4B, STARD10, TBL1XR1, NOXRED1, BPIFB1, MON1A, CCDC8, ACP6, AMER1, HEPACAM2, LYPLA1, ST6GALNAC4, TFRC, MICU3, TRIM8, CCDC90B, MROH9, RAG2, ITPR2, TRPM5, CBFA2T2, ZNF559-ZNF177, KLK14, WFIKKN1, PRDM2,
PKNOX1, IFNG, GATA1, MAEL, MORF4L1, SEMA3B, KRT73, ACBD7, AIFM2, GNPDA2, LRP3, USP39, CEP162, ACACA, AIFM1, LY9, GAS6, LNPK, MROH1, DDX3X, DTX3L, TMX2, ACAD11, DSCC1, HAPLN2,
NSMAF, TMEM255B, EMP2, DCUN1D1, ARHGAP12, SLC9D1, CSNK1G2, IGFBP2, PITPNM3, ATP5MC3, EMX2, OAT, EOGT, FAM124B, TAPT1, BBS2, GEMIN7, CAT, CASTOR2, TTC34, TMCO1, SYN3, OR10Q1, FBXO41, NCAPH2,
MAP2K3, SPSB1, SIAE, NFATC3, FLT3LG, MAD1L1, SFMBT1, SMARCA5, MINAR1, TMEM250, PPCDC, ABCC2, MS4A5, SLC22A23, KCTD8, NR1H2, PEX11B, ADAM20, DDX21, NPHP3, BATF, TPT1, CEPT1, LOC100505478, RMND5A,
AUH, ERLIN2, SPAG4, DMTF1, VEPH1, SCPEP1, SNAP23, REM1, SOAT2, DES, RNF41, GUCY1A2, KL, CCNH, GLRA2, RHOQ, LRRC8A, C10orf88, MIB2, DARS2, COPS7A, SALL3, TMEM39A, SACK1D, MEA1,
XIRP1, CLDN2, POLR3K, SNAPC2, IFNK, SLC39A9, DNA2, AOPEP, KLF6, PDCD2, HSPA5, WSB1, TRPV1, NIPBL, MCRIP1, RILP, PYGM, LETM1, ADAMTS16, ZNF397, CCDC78, BCORL1, ODR4, ZNF750, TMEM52B,
LPIN1, COPS6, RGN, SAMM50, OR51I2, MID1, MRPL17, BORCS8, TMEM176B, ATOSB, ZNF790, DVL3, PLEKHM1, SMAD1, MAP4K5, ZNF687, ATG2B, SMG6, FRS3, GALNT1, DACH2, GORASP2, GREM2, CLEC14A, GTF2E1,
DNHD1, GLRX3, CANX, HMX3, UAP1L1, PRAM1, TFAP2C, PIK3R3, CLASP1, CANT1, CELSR1, RNF212, NTAQ1, TAF7L, SRI, CSTB

Low expression (531):
TMEM144, SMC5, RNPC3, LAP3, TRAF1, PRMT2IP, MICAL1, SPINDOC, PRKAG2, POLR3H, ZNF22, TTC8, NATD1, EPN2, TLCD4, PLA2G15, BTBD3, CBX2, HIGD1C, C1orf56, NXNL1, EDARADD, F2RL1, HHIPL2, PCSK5,
EXTL3, ERLEC1, SOBP, CHST4, INF2, NCAPH, MMP1, MFAP2, IL2RB, CZIB, TSLIG2, NAA15, FRMD6, GUCD1, GET4, CCDC59, PAN3, SLC25A41, C5orf52, OR10S1, UBTF, MAJIN, PLPPR5, ISY1-RAB43, RAD54B,
ARF4, RHEBL1, CDKL5, ATXN1, CCSAP, ERBB2, DIABLO, ARHGDIA, IL12A, LHX2, MAIP1, ADRA2C, TSPAN14, GARIN5B, TIMMDC1, NCAN, TGM4, HTRA3, AREG, RETREG1, MGAT1, TMEM11, RASL10A, AADAT, FAM32A,
RRP9, PCDHB3, TMEM213, ZSWIM1, XRCC4, MRI1, PLEKHF1, CSTPP1, CCR5, ABTB2, B3GALNT1, PPP2R2C, RPS6KB1, MED25, BTG3, BPTF, DUOXA1, TBPL1, RBPJL, CTPS2, SERPINA1, BRINP1, CD5, DHX33, CIDEC,
ILKAP, ICOS, PHTF2, NOPCHAP1, XPO1, DDAH1, LRRC56, GALNT18, AGXT, LSM11, NOX4, DHRS11, CAMK2B, GPR156, POP4, ST8SIA2, TMEM121B, ITGB7, BORCS6, OSBPL10, MTERF4, TEP1, ITGAL, SNU13, ORMDL3,
ZNF282, EBI3, CDHR5, BKGD, CENPT, POLE2, COL7A1, SYTL4, TNFAIP6, P2RX7, SLC41A1, SLC35D3, DNASE1L3, TCEAL7, TOMM6, IL18R1, E2F1, POLR2H, THAP1, APPBP2, CYRIA, ETV5, KLK5, LRRC26, PLEKHO2,
SP110, SLITRK5, PLA2G3, SHISA5, HTRA4, DDIT4, PPP1R7, CORO1A, CNGA2, FGF9, ZC3H3, PSMG3, SPRY4, EYA3, LOXL4, HOXD4, SIRPB1, BRD3, MPP3, HBS1L, SH3TC2, MACC1, MAN1C1, SBSN, ANKRD53,
WIPF2, ADGRB3, ADAM2, VSIR, RBSN, CYB5D2, CDCA5, ETV4, MYOZ1, IFRD1, GIN1, KCNH5, GNAO1, NR4A1, RCC1, GPR152, SSTR4, ETV2, KLHL10, LDB2, NETO2, PDIA5, SBNO1, PROZ, PRR23A,
FOXS1, NAT14, CDK7, PITX2, CCDC77, BTG2, GAS7, SMC4, HSD17B4, MGME1, PDK1, CDX1, MPIG6B, ATP6V0A2, DOK3, MORC1, SI, PRSS23, METAP2, TMEM100, SDS, SPATA32, ESRP1, CELF3, PAX3,
TASOR, NUP107, KCTD13, AGFG1, FBXO48, SLC35F1, PUM1, FAM89A, SLC43A3, MTG2, SLC30A1, STN1, CPT1B, SPTLC1, KCNMB4, KRAS, BIK, SCAMP2, TNFRSF25, FNDC7, TOR4A, PRSS16, SPATA2L, MEI4, CA4,
NEMP1, EVA1C, C5orf47, FAAP20, THBD, C3orf70, GNAI1, FAM110A, BTBD2, GABRA5, GET3, SCN5A, CCNC, KITLG, SGCA, INTS13, MCOLN2, SLC3A1, ARB2A, EAF2, ARHGAP17, FGG, DCLRE1B, NUP88, N4BP2L2,
PHAF1, H2BC18, FGL2, GDF6, SCN3A, ABCA3, RAB11FIP4, GPS2, HIVEP3, MDFI, SIL1, MEF2D, PPP1R9B, CHRNG, EIF3B, RTP4, TRIM68, SLC22A3, ADAM12, GABRB2, ZDHHC4, HMG20A, EPHA6, HTRA1, HS3ST1,
UNC45A, SUGP2, DPYS, PIERCE2, HES5, ASIC2, AGPAT5, RSL24D1, LIPG, PCDHGB3, LRRC40, PHF23, SLTM, FAM20A, PRRT4, C14orf39, NUP58, DHX32, POLE, GUCY2C, FOXO1, MRPL38, LUZP2, FAM171B, SYT7,
UQCC4, SERPINA10, CCDC9, ACTL9, CCDC169, PAPSS1, DDX39B, GTF2E2, YJU2, EFNA1, KCNS2, BHLHA9, KCNQ3, TRAPPC2L, SMTNL1, MMP14, EEPD1, AVP, SAA2-SAA4, OR52B2, RAMP3, GTF2F2, PCDHGB5, FKBP1A, AADAC,
C19orf25, CRTC1, NADK, NME3, CNGA1, RPL21, SSC5D, DAB1, CDC42EP1, NECAP2, GPR150, CD70, DERL1, FNBP4, B4GALT6, PIWIL1, RFX7, STK32C, DGKH, MED26, INO80, FGD6, EFNA5, KIF4A, NFU1,
INPP1, RPL10, SCN11A, AP4E1, PCNX1, NANS, TENM4, LCN12, ZBTB35, MRPL36, SLC35F4, CFAP119, RGMB, ARHGEF6, SEC61A1, ANKRD23, C11orf86, TAS1R1, USP30, SORCS2, AGPAT1, ZPR1, FXN, RIPK1, FCGR2A,
ARID4A, OPN4, NUMB, UNG, UBE2I, HOGA1, KDELR1, VAX1, B3GNT3, KLK12, CCAR1, SIKE1, SPINT1, PHF12, CPSF3, NABP2, TMEM39B, CCR3, SSRP1, INHA, DCAF12, MATCAP1, TRDN, RASSF9, DOCK2,
ANTXR2, ACOT12, TCP1, SGCD, PLXNA2, ZNF638, TIMM17B, USP6NL, BORCS7, GUSB, EFCAB7, APOBEC3B, DDOST, SLC30A4, SGCE, C6orf15, DALRD3, RBM8A, RFC3, ZNF281, PRKAR2B, CDC42SE1, GDPGP1, PROC, TBC1D10A,
LHFPL4, MED30, HEBP1, HIKESHI, TMEM64, SERTAD2, SP6, REEP2, HOXC8, PSMD11, SERBP1, HEPACAM, THAP12, TNFRSF11A, LRRC42, SMARCD1, RSRC1, ZDHHC6, GPR155, BOP1, RNASE10, OSBPL6, SOCS6, MTOR, CR1L,
ZC3H10, MCM5, CENPE, NMI, RGS16, FGFR4, RPE, NTMT1, LECT2, PHKG1, IL23A, HORMAD2, ITGAM, ENAM, COA5, ZFP36, MAT2A, GNAQ, RPAP2, NFKB1, DNASE2B, ARHGEF18, CEP290, TNFRSF11B, SLC6A6,
IL16, NOP16, CENPB, CFAP410, METRNL, BLK, ATF7IP, RGR, ST6GALNAC1, WFS1, TIA1, CEBPD, PTH2R, ARG1, XKR4, PDE8B, FBXO46, MAGEH1, TMEM116, CDK4, ARMCX2, ACTR2, FOXH1, KIF2C, TIMD4,
PPP1R16B, GPR39, LILRA5, THOC2, ILF2, SPPL3
